choloyl-CoA hydrolase activity
Bos taurus, Gene Ontology annotations

Catalysis of the reaction: choloyl-CoA + H2O = cholate + CoA.

Identifier: GO:0033882
Parent terms: is a acyl-CoA hydrolase activity
Aspect: molecular function
Evidence codes: IEA electronic annotation

Genes annotated directly (1):
- ACOT8 (acyl-CoA thioesterase 8): enables, IEA
